Organism: Drosophila melanogaster
Source: FlyBase phenotype annotations (phenotypic class, or the anatomical structure affected)

Genes whose perturbation gives this phenotype (1):
- ddbt (deadbeat): ddbt<Z4344> (adult stage, male) PMID:27029731

Phenotype: telomere cap complex
